# tau protein binding

Organism: Bos taurus
Source: Gene Ontology annotations
Aspect: molecular function
Evidence codes: IEA electronic annotation; IPI physical interaction

Binding to tau protein. tau is a microtubule-associated protein, implicated in Alzheimer's disease, Down Syndrome and ALS.

Genes annotated directly (1):
- S100B (S100 calcium binding protein B): enables, IPI with MAPT PMID:11264299

Genes annotated directly: enables, IEA (7):
APOE, DYRK1A, FYN, HDAC6, PICALM, SMAD2, SNCA

Identifier: GO:0048156
Parent terms: is a cytoskeletal protein binding
